# Abnormal fear-induced behavior

Organism: Homo sapiens
Source: Human Phenotype Ontology gene annotations

An abnormal fear-induced behavior includes observable actions. This behavior is characterized by abnormal responses to fear or abnormal fear levels. Examples of such behavior include avoiding fear-inducing situations.

Genes with this phenotype in their diseases (8):
- AIP (AHR interacting HSP90 co-chaperone): ACTH-secreting pituitary adenoma (OMIM:219090)
- ALAD (aminolevulinate dehydratase): Porphyria due to ALA dehydratase deficiency (ORPHA:100924, occasional)
- CREBBP (CREB binding lysine acetyltransferase): Rubinstein-Taybi syndrome due to CREBBP mutations (ORPHA:353277, frequent); Rubinstein-Taybi syndrome due to 16p13.3 microdeletion (ORPHA:353281, frequent)
- EP300 (EP300 lysine acetyltransferase): Rubinstein-Taybi syndrome due to EP300 haploinsufficiency (ORPHA:353284, frequent)
- FIG4 (FIG4 phosphoinositide 5-phosphatase): Bilateral parasagittal parieto-occipital polymicrogyria (ORPHA:208441, occasional)
- GM2A (ganglioside GM2 activator): GM2 gangliosidosis, AB variant (ORPHA:309246, very frequent)
- MECP2 (methyl-CpG binding protein 2): X-linked intellectual disability-psychosis-macroorchidism syndrome (ORPHA:3077, occasional)
- USP8 (ubiquitin specific peptidase 8): ACTH-secreting pituitary adenoma (OMIM:219090)

Identifier: HP:0100852
Synonyms: Abnormal fear/anxiety-related behavior; Abnormal fear/anxiety-related behaviour
Parent terms: is a Recurrent maladaptive behavior
